Phenotype: utilization of nitrogen source: decreased (isoleucine)
Species: Candida albicans SC5314
Database: Candida Genome Database phenotype annotations
Parent terms: is a utilization of nitrogen source: decreased

Genes whose perturbation gives this phenotype (2):
- GAT1 (Gat1p): null, homozygous diploid, classical genetics PMID:17950010; null, homozygous diploid, classical genetics PMID:14617156
- GLN3 (nitrogen-responsive transcriptional regulator): null, homozygous diploid, classical genetics PMID:17950010
